microRNA set: TMEM116
Species: Homo sapiens
Database: miEAA, NPInter mature

microRNAs (7):
- hsa-miR-27b-3p
- hsa-miR-7-2-3p
- hsa-miR-216a-3p
- hsa-miR-582-3p
- hsa-miR-145-3p
- hsa-miR-3681-3p
- hsa-miR-665
